Organism: Homo sapiens
Source: HGNC gene groups

Members (2):
- AKIRIN1
- AKIRIN2

Gene group: Akirin family (Akirin)
Akirins are small, highly conserved, primarily nuclear proteins that play critical regulators of multiple developmental processes by acting as modulators of gene expression patterns. Akirins have been shown to have essential roles in interdigital regression during limb development, in the immune system, during neural development and in muscle development and function. References: PMID:32361777.
Identifier: HGNC group 3789
